osteoporosis
Homo sapiens, Harmonizome dataset GeneRIF Biological Term Annotations

Reduction of bone mass without alteration in the composition of bone, leading to fractures. Primary osteoporosis can be of two major types: postmenopausal osteoporosis (OSTEOPOROSIS, POSTMENOPAUSAL) and age-related or senile osteoporosis. (Experimental Factor Ontology, EFO_0003882)

Set type: biological term
Association: gene-biological term associations from literature-supported statements describing functions of genes
Measurement: association by literature curation

Genes (144):
PDLIM4, MBL2, SLC6A4, LEPQTL1, CD47, THSD7A, SFRP1, CCL2, CNR2, SIRT1, TNFRSF11A, P2RX7, MAPK1, FGFBP1, TLR4, ANKH, FSHB, CD40, MMP14, GC, STAT1, TWIST1, SERPINE1, ANXA2, BGLAP,
LEP, SAA1, CYP17A1, TSC22D3, GSTM1, CA8, LRP6, IL1A, RUNX2, GALNT3, FTCDNL1, ADRB2, ADIPOQ, MIR503, ALDH2, MTHFR, PON1, COL1A1, TNFSF11, FGF23, CCR2, JAG1, DVL2, HP, GH1,
AHSG, BMP2K, IL10, SPARC, ETS1, SPRY1, MAPK3, THBS1, CDX2, PTH, ARHGEF3, POMC, NOX4, IGF2, ALOX15, APP, APOE, IGF1, IRS2, CALCR, QPCT, NOTCH2, SOD2, RXFP2, PTK2B,
GHR, FRZB, MIR2861, UGT2B17, SHBG, CST3, ALPL, KIT, MIR21, BMP2, CYP3A4, CD44, ESR2, DKK1, TNFRSF11B, LTF, VKORC1, INSL3, AR, IL1B, HGF, ABCB1, LCT, SOST, TRAF6,
SFRP4, FTO, IL15, RNF185, PLOD1, PLS3, GREM2, BIRC2, VDR, LRP4, SNX10, WNT3A, CTSK, GSTT1, WNK4, TGFB1, PTHLH, CER1, DCAF13, CA10, ALDH7A1, ICAM1, LEPR, SLC22A11, CYP1B1,
ATF6, VPS13B, ESR1, P2RX4, PTN, TNF, IGF1R, BRCA1, CNR1, BRCA2, HSD11B1, CYP19A1, TNFRSF1B, THSD4, IL6, CYP1A1, GPR68, ITGA1, LRP5
